# NONHSAG010977

Organism: Homo sapiens
Source: miEAA, NPInter mature

microRNAs (8):
- hsa-miR-340-5p
- hsa-miR-485-3p
- hsa-miR-6884-5p
- hsa-miR-200b-5p
- hsa-miR-410-3p
- hsa-miR-429
- hsa-miR-5590-3p
- hsa-miR-200c-3p
